# HOXC9 (homeobox C9)

Organism: Homo sapiens
Source: ChEA3 tissue library, brain
Content: genes co-expressed with the factor in samples of this tissue

Co-expressed genes (300):
ATP5MC2P4, PTP4A1P7, FNTAP1, TOMM22P5, KB-1027C11.4, HOXC6, HOXC8, HOXA9, FBXO36P1, LINGO4, PLD4, CTD-2517O10.5, CTD-3066C23.1, RP11-419N10.5, RPS4XP3, SUSD2, RP1-131F15.2, RP11-69M1.4, GOT2P3, NEFHP1, AC108059.1, HSPB7, RP11-480G7.2, TRAV9-1, OR4M1,
RP11-111G20.3, RP11-296C13.1, RP11-134L4.2, RPS7P7, OR13C6P, PRNT, MAGEB18, SLC18A3, RP5-1121H13.1, ZNF736P6Y, ZSWIM4, HSPB6, RP4-725G10.4, FXYD7, MICE, IFITM10, MTND6P13, HOXA10, RP4-799P18.5, NEFH, TMEM233, GREM2, QRSL1P1, HOXA7, TPO,
PRELID3BP10, AMY1B, BUD31P2, ALKAL1, AMY1A, CPEB1, HIF3A, MEIKIN, AHNAK2, RP11-153M7.1, RP4-631H13.5, CABP7, MTRNR2L3, PRELID3BP3, RP11-419M24.1, TMEM200B, RPL36AP40, METTL8P1, SAP18P2, RP11-529K1.3, HNRNPA1P26, HOXB7, RP11-438N5.2, RP1-102E24.9, RPL21P42,
FAM174C, RPS12P28, H3-3A, RP13-608F4.5, ALG1L15P, MRGPRE, SLC25A48, FTH1P7, DYNLT4, SDR16C5, CHODL, ZBTB12, ATE1OSP, HS3ST1, NEFMP1, SNX19P2, CYB5R3, HMGB3P18, RPS20P10, CYP51A1P2, UTS2, TMEM250, EIF1P7, HSCB, GBP1P1,
IMPDH1, NDUFS5P3, CCDC92, TUBB8P10, DMRT2, RP4-604A21.1, PRKX, AC069154.4, ANAPC1P1, ATAD3C, RPL38, LILRA5, TSPAN8, HOXA5, RPS24P13, RSPO4, CALCB, MED16, GFRAL, RPL5P10, KCNK3, SLC1A7, TAPT1, RP11-941H19.2, AC011242.5,
HOXA6, SHBG, LTBR, EFNA3, HOXC10, BLOC1S2, ELOCP33, MTND4P12, RP11-5N11.1, MAP7D2, CTSV, FAM177B, KCNN1, FTH1P4, GZMOP, KIAA1210, OFD1P15Y, PMS2P3, KHDC3L, DUSP9, PHOSPHO1, CLMN, RPL5P25, INAFM1, GRAP,
RBM22P2, TERF1P1, LIPH, AC005336.4, SNX10, FNDC10, RPL5P33, AP1M1, MTND2P24, FADS3, AC009963.6, SCYL3, TAPBPL, ADRA1D, KCNH2, MNX1, RPL9P7, RP11-486A14.1, CWH43, BPNT1, TSPAN33, PLEKHG7, BUD13P1, CTC-458A3.1, PIM1,
LIPT2, RP3-499B10.3, RP4-575N6.2, NXPE3, HEPACAM, RAB12, EIF5AL1, PRSS55, SNCG, MPV17L2, RP11-19G24.1, RP11-38O23.4, BTBD7P1, RPL21P112, RP11-445P17.5, SYT3, PGLS, CPNE6, RPL35AP32, PHLDA3, TTC39B, ST20, RP11-397P13.7, ADH6, RNF122,
GDF3, RPS2P35, RPS7P5, RP11-468E2.4, ADAMTS13, TMEM191B, ISM1, RPL10L, MED18, FDX1P1, ZBTB8OSP2, TPI1P2, IGHVII-30-43, RP11-434D12.1, TMEM41A, ANP32A, TMEM229A, MOSPD3, EN1, RP11-217O12.1, RAB3D, MCAM, CMIP, AL354828.2, CA1,
GCNT1P5, HNRNPA1P51, RP11-365O16.5, VAMP1, OSTCP1, SMARCA4, RPS20, SECTM1, CALCA, AP000936.1, GDPGP1, BIRC3, PTGES, ATP6V1H, CBX1P1, KLHL4, GOLGA5P1, RBX1, TNS1, CDKN1C, UBA52P7, PPM1N, LRRFIP1P1, ELAVL3, EPN1,
ENTREP3, NUPR1, AKIRIN2, CYB5A, TMEM86A, PDGFD, COX5A, RP11-346C16.4, MAP1LC3B2, POU3F1, SV2C, RP3-477M7.5, CTD-2311A18.1, MT1X, TMEM117, IQANK1, LSS, RP11-458F8.3, FTH1P8, RPL10AP3, ZFPM1, MTCYBP16, AP1B1, VN1R93P, MTA2,
PAPPA, MACROH2A2, TNFSF13B, RPL5P26, RP11-776K3.1, SHOX, TPSD1, TDRD12, SEMA6B, C11orf86, ATP5F1D, ABHD17B, DEMA1, OR8B1P, RP11-154D6.2, S100A10, SLC9A7P1, OR7E55P, RP11-522B15.1, CCZ1B, BBLN, AP000350.10, CATSPERD, CRYBB1, RP11-402G3.4
